heart development
Homo sapiens, Harmonizome dataset GO Biological Process Annotations 2023

The process whose specific outcome is the progression of the heart over time, from its formation to the mature structure. The heart is a hollow, muscular organ, which, by contracting rhythmically, keeps up the circulation of the blood. (Gene Ontology, GO_0007507)

Link: http://amigo.geneontology.org/amigo/term/GO_0007507
Set type: biological process
Association: gene-biological process associations from curated gene annotations
Measurement: association by literature curation

Genes (172):
PCSK5, FGF12, TNNI3, NF1, NIPBL, GPC3, CCM2, GLI2, BCOR, GATA4, POU6F1, CXADR, PDLIM2, SMYD4, IFT122, DZIP1, MEF2A, SOX17, PDLIM1, MIXL1, POPDC1, BORCS8-MEF2B, CRIPTO, MICAL2, HTR2B,
HAND2, ISL1, TCAP, POPDC3, HDAC9, KAT2A, INSR, ERBB4, COL3A1, BORCS8, APLN, PTPN11, MESP2, SH3PXD2B, NCOA6, APELA, HAND1, SGCZ, NDRG4, TCF25, FOXL1, CCM2L, PTEN, ALPK3, BMP7,
NDUFV2, HEG1, GATA5, PRMT1, FLRT3, TBX19, TBXT, CSRP3, SGCG, PDLIM5, CACYBP, ECE1, SCUBE1, EEF1AKMT4-ECE2, TGFBR2, POU4F1, TGFBR3, ALPK2, STRA6, MYOCD, DVL1, TGFBR1, TBX2, OXSR1, EPHB4,
MEF2C, PTK2, PDGFB, ACVRL1, CDKN1B, KDM6A, NOTCH1, TH, NKX2-6, FKBP1A, CRIP1, ZFPM2, TGFB1, TAB2, APLNR, TBX5, MEF2D, FOXC1, ID2, SHH, MMP23A, SALL1, CER1, KAT2B, POPDC2,
BMP5, SOX4, MYBPC3, FOXF1, ACVR1, TGFB2, ADAP2, BMP10, PKP2, PRICKLE4, WT1, CITED2, TBX1, DAND5, FOXC2, GJA5, MKKS, MYH6, FBN1, POU4F2, TAFAZZIN, TSC2, TBX3, BMP2, FN1,
LDB3, MYL7, MESP1, UTY, NKX2-5, KDM6B, LEFTY1, ZDHHC16, SRF, PDLIM4, FGF8, PKD2, SOX9, MYH7, SRI, SYNPO2L, MEGF8, DVL2, POLR2D, CACNA1C, PDLIM3, GJA1, TEK, ZFPM1, MYL2,
AKAP13, SMG9, ERBB3, CRELD1, DNAAF4, PDLIM7, FLRT2, PKD1, SOX18, MTHFD1, DYNLL1, CDKN1A, CASP8, PLCE1, SGCD, NTRK3, VEGFA, PHIP, CHD7, BMP4, BMPR2, RAMP2
